microRNA set: septum primum development (GO:0003284)
Species: Mus musculus
Database: miEAA, GO Annotations indirect mature

microRNAs (10):
- mmu-miR-144-3p
- mmu-miR-16-1-3p
- mmu-miR-466f-3p
- mmu-miR-466q
- mmu-miR-467f
- mmu-miR-503-3p
- mmu-miR-669c-3p
- mmu-miR-672-3p
- mmu-miR-7212-3p
- mmu-miR-8118
